# autosomal dominant limb-girdle muscular dystrophy type 1

Organism: Caenorhabditis elegans
Source: Alliance of Genome Resources disease annotations
Evidence codes: IEA electronic annotation

An autosomal dominant limb-girdle muscular dystrophy that has material basis in heterozygous mutation in the DNAJB6 gene on chromosome 7q36.

Associated genes (2):
- dnj-13 (DnaJ homolog subfamily B member 13): implicated via orthology, IEA based on SIS1 (Sce)
- dnj-24 (J domain-containing protein): implicated via orthology, IEA based on DNAJB6 (Hsa), mrj (Dme)

Identifier: DOID:0110305
Synonyms: autosomal dominant limb-girdle muscular dystrophy 1; AUTOSOMAL DOMINANT LIMB-GIRDLE MUSCULAR DYSTROPHY TYPE 1D (DNAJB6); autosomal dominant limb-girdle muscular dystrophy type 1E; LGMD1D; LGMD1E; LGMDD1
Parent terms: is a autosomal dominant limb-girdle muscular dystrophy
